Organism: Homo sapiens
Source: Harmonizome dataset Pathway Commons Protein-Protein Interactions
Set type: interacting protein
Association: protein-protein associations from low-throughput or high-throughput protein-protein interaction data
Measurement: association by data aggregation

Genes (11):
- ITGB1 (integrin subunit beta 1)
- GSDMB (gasdermin B)
- VTN (vitronectin)
- IGFBP5 (insulin like growth factor binding protein 5)
- ITGA5 (integrin subunit alpha 5)
- IGF2 (insulin like growth factor 2)
- INO80B (INO80 complex subunit B)
- IGF1 (insulin like growth factor 1)
- KLK2 (kallikrein related peptidase 2)
- IGFBP3 (insulin like growth factor binding protein 3)
- TF (transferrin)

Gene list: IGFBP2
insulin-like growth factor binding protein 2, 36kDa.  (NCBI Entrez Gene Database, 3485)
Link: http://www.ncbi.nlm.nih.gov/gene/3485
